# mmu-miR-1940

Organism: Mus musculus
Source: Enrichr library miRTarBase 2017
Set type: experimentally supported targets of a microRNA
Resource: http://mirtarbase.mbc.nctu.edu.tw/

Genes (23):
- Akap5 (A kinase anchor protein 5)
- Celf3 (CUGBP, Elav-like family member 3)
- Col4a1 (collagen, type IV, alpha 1)
- Csrnp2 (cysteine-serine-rich nuclear protein 2)
- Dennd6a (DENN domain containing 6A)
- Ggcx (gamma-glutamyl carboxylase)
- Gjc3 (gap junction protein, gamma 3)
- Gla (galactosidase, alpha)
- Gpr157 (G protein-coupled receptor 157)
- Klhl31 (kelch-like 31)
- Pacsin2 (protein kinase C and casein kinase substrate in neurons 2)
- Pi15 (peptidase inhibitor 15)
- Prdm12 (PR domain containing 12)
- Prlr (prolactin receptor)
- Serpinb5 (serine (or cysteine) peptidase inhibitor, clade B, member 5)
- Sik3 (SIK family kinase 3)
- Slc25a39 (solute carrier family 25, member 39)
- Stx17 (syntaxin 17)
- Tnrc6a (trinucleotide repeat containing 6a)
- Zfp488 (zinc finger protein 488)
- Zmat3 (zinc finger matrin type 3)
- ZNF567
- ZNF791
